# sporulation

Organism: Schizosaccharomyces pombe
Source: Gene Ontology annotations
Aspect: biological process
Evidence codes: IEA electronic annotation

The process whose specific outcome is the progression of a spore over time, from its initiation to the mature structure. A spore is a structure that can be used for dissemination, for survival of adverse conditions because of its heat and desiccation resistance, and/or for reproduction.

Genes annotated directly (1):
- spn2 (septin spn2): involved in, IEA

Further genes annotated to more specific terms (51):
aah3, agn2, bgs2, cam1, cam2, cda1, chs1, dlc2, dms1, eng2, gas4, hse1, isp3, mde10, mde3, meu10, meu14, mok12, mok13, mok14, mug27, mug56, mug65, npg1, ntp1,
pik3, pit1, psy1, rgf2, sar1, sec2, sec8, sec9, spn5, spn6, spn7, spo13, spo14, spo15, spo2, spo20, spo3, spo7, sst4, syb1, tps1, vps1301, vps17, vps5, ypt2,
ypt3

Identifier: GO:0043934
Parent terms: is a developmental process
Child terms with annotated genes: sporulation resulting in formation of a cellular spore (52); sexual sporulation (52)
